Organism: Rattus norvegicus
Source: Rat Genome Database Pathway Ontology annotations
Evidence codes: IMP mutant phenotype

Genes annotated directly (1):
- Slc6a4 (solute carrier family 6 member 4): IMP PMID:12220705

Further genes annotated to more specific terms (36):
Adra1a, Aox1, Atp1a1, Atp1a2, Atp1a3, Atp1a4, Atp1b1, Atp1b2, Atp1b3, Atp1b4, Cacna1a, Cacna2d2, Cacnb1, Chrna4, Chrnb2, Cyp2c6, Cyp2d4, Cyp3a2, Cyp3a9, Drd1, Fxyd2, Grin1, Grin2a, Grin3a, Htr1a,
Kcnd2, Kcnip2, Maoa, Maob, Oprm1, Pcsk2, Pomc, Scn10a, Scn1b, Slc6a2, Slc6a3

Pathway: selective serotonin uptake inhibitor drug pathway
The pharmacokinetics and pharmacodynamics of selective serotonin uptake  inhibitor drugs.
Identifier: PW:0002115
Parent terms: is a antidepressant drug pathway
Child terms with annotated genes: fluoxetine drug pathway (34); escitalopram drug pathway (30); citalopram drug pathway (35)
